Organism: Danio rerio
Source: Alliance of Genome Resources curated wild-type expression
Aspect: zebrafish anatomy

Genes expressed here (17):
- alcama (activated leukocyte cell adhesion molecule a): (Pharyngula:Prim-15, immunohistochemistry) PMID:18158147
- entpd3 (ectonucleoside triphosphate diphosphohydrolase 3): (Hatching:Long-pec, RNA in situ) PMID:17868657
- gfra1b (gdnf family receptor alpha 1b): (Hatching:Long-pec, RNA in situ) PMID:14660438
- hoxa4a (homeobox A4a): (Larval:Day 4, RNA in situ) PMID:18627100
- hoxb4a (homeobox B4a): (Larval:Day 4, RNA in situ) PMID:18627100
- hoxd4a (homeobox D4a): (Larval:Day 4, RNA in situ) PMID:18627100
- isl1a (ISL LIM homeobox 1a): (Pharyngula:Prim-5, RNA in situ) PMID:19840756
- neurod1 (neuronal differentiation 1): (Hatching:Long-pec, RNA in situ) PMID:25559265; (Larval:Protruding-mouth, RNA in situ) PMID:19111617
- pax2a (paired box 2a): (Segmentation:5-9 somites, RNA in situ) PMID:23078916
- pax8 (paired box 8): (Gastrula:Bud, RNA in situ) PMID:23078916
- phox2a (paired like homeobox 2A): (Pharyngula:Prim-15, RNA in situ) PMID:21215261; (Pharyngula:Prim-15, RNA in situ) PMID:23078916; 2 more
- phox2bb (paired like homeobox 2Bb): (Hatching:Long-pec, RNA in situ) PMID:21931719
- sncgb (synuclein, gamma b (breast cancer-specific protein 1)): (Larval:Protruding-mouth, immunohistochemistry) PMID:19235732
- stmn2a (stathmin 2a): (Larval:Day 5, RNA in situ) PMID:19272335; (Hatching:Long-pec, RNA in situ) PMID:19272335; 2 more
- stmn2b (stathmin 2b): (Larval:Day 4, RNA in situ) PMID:19272335; (Larval:Day 5, RNA in situ) PMID:19272335; 2 more
- trpa1b (transient receptor potential cation channel, subfamily A, member 1b): (Larval:Day 5, RNA in situ) PMID:18829968
- trpc4a (transient receptor potential cation channel, subfamily C, member 4a): (Larval:Day 5, RNA in situ) PMID:24038627

Further genes annotated to more specific terms (43):
- adam19b (ADAM metallopeptidase domain 19b)
- cadm1a (cell adhesion molecule 1a)
- cadm2a (cell adhesion molecule 2a)
- cadm3 (cell adhesion molecule 3)
- cadm4 (cell adhesion molecule 4)
- calb2b (calbindin 2b)
- cbfb (core-binding factor subunit beta)
- cdh4 (cadherin 4, type 1, R-cadherin (retinal))
- cdh6 (cadherin 6)
- cntn2 (contactin 2)
- col14a1a (collagen, type XIV, alpha 1a)
- crestin (crestin)
- dre-mir-183 (microRNA 183)
- drgx (dorsal root ganglia homeobox)
- elavl3 (ELAV like RNA binding protein 3)
- fgfr3 (fibroblast growth factor receptor 3)
- foxi1 (forkhead box i1)
- gfra1a (gdnf family receptor alpha 1a)
- gfra2a (GDNF family receptor alpha 2a)
- grm7p
- kifbp (kinesin family binding protein)
- lepr (leptin receptor)
- m17 (IL-6 subfamily cytokine M17)
- mmp25b (matrix metallopeptidase 25b)
- nefla (neurofilament light chain a)
- neflb (neurofilament light chain b)
- nes (nestin)
- neurog1 (neurogenin 1)
- or30bu1 (odorant receptor, family 30, subfamily BU, member 1)
- p2rx2 (purinergic receptor P2X, ligand-gated ion channel, 2)
- pcsk1nl (proprotein convertase subtilisin/kexin type 1 inhibitor, like)
- pgk1 (phosphoglycerate kinase 1)
- plxnb2a.1 (plexin b2a, tandem duplicate 1)
- plxnb2b (plexin b2b)
- prkcaa (protein kinase C, alpha, a)
- runx1 (RUNX family transcription factor 1)
- runx3 (RUNX family transcription factor 3)
- sema6bb (sema domain, transmembrane domain (TM), and cytoplasmic domain, (semaphorin) 6Bb)
- sema6d (semaphorin 6D)
- slc16a10 (solute carrier family 16 member 10)
- tlx3b (T cell leukemia homeobox 3b)
- trpa1a (transient receptor potential cation channel, subfamily A, member 1a)
- zeb2b (zinc finger E-box binding homeobox 2b)

Structure: epibranchial ganglion
Cranial ganglion which develops from an epibranchial placode.
Identifier: ZFA:0001555
Synonyms: epibranchial ganglia
Parent terms: is a anatomical entity; is a cranial ganglion
Child terms with annotated genes: facial ganglion (35); glossopharyngeal ganglion (23); vagal ganglion (44)
